COMPOUND 12B [PMID: 31465220]
Homo sapiens, DGIdb

Targets (4):
- MTOR (mechanistic target of rapamycin kinase): inhibitor; GuideToPharmacology
- PIK3C3 (phosphatidylinositol 3-kinase catalytic subunit type 3): inhibitor; GuideToPharmacology
- PIK3CA (phosphatidylinositol-4,5-bisphosphate 3-kinase catalytic subunit alpha): inhibitor; GuideToPharmacology
- PIK3CB (phosphatidylinositol-4,5-bisphosphate 3-kinase catalytic subunit beta): inhibitor; GuideToPharmacology
